GO term: cell wall assembly
Species: Saccharomyces cerevisiae S288C
Database: Gene Ontology annotations
Description: The aggregation, arrangement and bonding together of a cell wall. A cell wall is a rigid or semi-rigid envelope lying outside the cell membrane of plant, fungal, and most prokaryotic cells.
Identifier: GO:0070726
Parent terms: is a cellular component assembly; is a cell wall organization; part of cell wall biogenesis
Child terms with annotated genes: spore wall assembly (51); fungal-type cell wall assembly (52)
Aspect: biological process
Evidence codes: IDA direct assay

Genes annotated directly (1):
- YGP1 (Ygp1p): involved in, IDA PMID:10234784

Further genes annotated to more specific terms (52):
ACT1 ADY3 AMA1 ARP2 CDA1 CDA2 CHS3 CHS5 CRR1 DIT1 DIT2 DON1 DTR1 END3 FKS1 FKS3 GAS2 GAS4 GIP1 GSC2 IRC18 LDO16 LDS1 LDS2 LOH1
MUM3 OSW1 OSW2 OSW7 PFS1 QDR1 QDR3 RHO1 RPS9A RRT12 RRT8 SHE10 SMK1 SNF1 SPO73 SPO75 SPO77 SPS1 SPS100 SPS2 SPS22 SSP1 SSP2 SWM1 TEP1
VPS54 YVH1
